microRNA set: Zfp872
Species: Mus musculus
Database: miEAA, miRTarBase mature

microRNAs (5):
- mmu-miR-1264-3p
- mmu-miR-139-5p
- mmu-miR-466f-3p
- mmu-miR-467f
- mmu-miR-669f-3p
